Organism: Homo sapiens
Source: Enrichr library DisGeNET
Set type: genes associated with a disease
Resource: https://www.disgenet.org

Genes (59):
- COL11A1 (collagen type XI alpha 1 chain)
- LMNA (lamin A/C)
- GPRC5C (G protein-coupled receptor class C group 5 member C)
- LIPN (lipase family member N)
- NIPAL4 (NIPA like domain containing 4)
- DSG4 (desmoglein 4)
- CANT1 (calcium activated nucleotidase 1)
- EDARADD (EDAR associated via death domain)
- RNU4ATAC (RNA, U4atac small nuclear)
- GJB6 (gap junction protein beta 6)
- EDA2R (ectodysplasin A2 receptor)
- CYP4F22 (cytochrome P450 family 4 subfamily F member 22)
- ST14 (ST14 transmembrane serine protease matriptase)
- ALOXE3 (arachidonate epidermal lipoxygenase 3)
- CLMP (CXADR like cell adhesion molecule)
- HOXC13 (homeobox C13)
- SOX18 (SRY-box transcription factor 18)
- ALOX12B (arachidonate 12-lipoxygenase, 12R type)
- CLDN1 (claudin 1)
- KRT86 (keratin 86)
- GJA1 (gap junction protein alpha 1)
- SMARCA2 (SWI/SNF related BAF chromatin remodeling complex subunit ATPase 2)
- CDSN (corneodesmosin)
- WNT10A (Wnt family member 10A)
- EDA (ectodysplasin A)
- TRAF6 (TNF receptor associated factor 6)
- DSC3 (desmocollin 3)
- FLNA (filamin A)
- ZMPSTE24 (zinc metallopeptidase STE24)
- KDF1 (keratinocyte differentiation factor 1)
- PIK3R1 (phosphoinositide-3-kinase regulatory subunit 1)
- KRT83 (keratin 83)
- RASA1 (RAS p21 protein activator 1)
- APCDD1 (APC down-regulated 1)
- PKP1 (plakophilin 1)
- LPAR6 (lysophosphatidic acid receptor 6)
- CDH3 (cadherin 3)
- TRPV3 (transient receptor potential cation channel subfamily V member 3)
- RPL21 (ribosomal protein L21)
- XYLT1 (xylosyltransferase 1)
- EDAR (ectodysplasin A receptor)
- HR (HR lysine demethylase and nuclear receptor corepressor)
- ANTXR1 (ANTXR cell adhesion molecule 1)
- ABCA12 (ATP binding cassette subfamily A member 12)
- FOXC2 (forkhead box C2)
- KRT25 (keratin 25)
- RECQL4 (RecQ like helicase 4)
- DSC2 (desmocollin 2)
- MBTPS2 (membrane bound transcription factor peptidase, site 2)
- KRT71 (keratin 71)
- LIPH (lipase H)
- SNRPE (small nuclear ribonucleoprotein polypeptide E)
- SULT2B1 (sulfotransferase family 2B member 1)
- DSG1 (desmoglein 1)
- KRT81 (keratin 81)
- GPRC5D (G protein-coupled receptor class C group 5 member D)
- TGM1 (transglutaminase 1)
- TP63 (tumor protein p63)
- KRT74 (keratin 74)

Gene list: Hypotrichosis
